# congenital disorder of glycosylation type IIt

Organism: Drosophila melanogaster
Source: Alliance of Genome Resources disease annotations
Evidence codes: IEA electronic annotation

A congenital disorder of glycosylation type II that is characterized by global developmental delay, poor overall growth, severely impaired intellectual development with absent language, and behavioral abnormalities and that has material basis in homozygous mutation in the GALNT2 gene on chromosome 1q41.

Associated genes (1):
- Pgant2 (Polypeptide N-Acetylgalactosaminyltransferase 2): implicated via orthology, IEA based on GALNT2 (Hsa)

Identifier: DOID:0051049
Synonyms: CDG2T; CDG IIt; CDGIIt
Parent terms: is a congenital disorder of glycosylation type II; is a autosomal recessive disease
